Organism: Homo sapiens
Source: DSigDB
Evidence: text mining of abstracts

Genes named with it (10):
- PTGS1 (prostaglandin-endoperoxide synthase 1): PMID 21130068, 21130068, 22982814, 21852690, 21852690
- SLC25A16 (solute carrier family 25 member 16): PMID 24398224, 21529815, 20087874, 22988919, 22745806, 24200843
- CYP2B6 (cytochrome P450 family 2 subfamily B member 6): PMID 23205935, 23860413, 20045744, 22544380, 24082064, 24060467
- CYP2C8 (cytochrome P450 family 2 subfamily C member 8): PMID 19938878, 23845848, 21745554, 21745554, 24213002, 24213002
- BBS9 (Bardet-Biedl syndrome 9): PMID 21604283, 23845389, 23224621, 24984458, 24019425, 23845005
- EPHX1 (epoxide hydrolase 1): PMID 21821730, 24455257, 22665795, 22503544, 23434473, 24446488
- TAF8 (TATA-box binding protein associated factor 8): PMID 23221037, 24449898, 22227292, 19843590, 21143968
- CYGB (cytoglobin): PMID 22665795, 22503544, 20662512, 19938878, 24446488, 20045744
- TP53 (tumor protein p53): PMID 23042304, 21487018, 23483552, 22053912, 24881456
- PAH (phenylalanine hydroxylase): PMID 21515812, 22674470, 23744095, 24477577, 22001385, 19938878

Compound: Pregnane-3,20-diol
